# ZNF184 (zinc finger protein 184)

Organism: Homo sapiens
Source: ChEA3 tissue library, liver
Content: genes co-expressed with the factor in samples of this tissue

Co-expressed genes (300):
ZNF430 ZNF85 ZNF280C WDSUB1 CENPCP1 ZNF81 STK17B PPP1R12A WDR53 NDUFAF4P1 ZNF681 REST PRPF38A RBM12 SRSF3 TOP2B RAB38 MATR3 PHIP CDC73 CELF2 SP4 ZNF484 MTF2 USP1
SMARCA5 WDR75 RP11-244H3.4 RNF6 GNPTAB ZNF136 ZNF92 PDE7A HELQ ANXA2R ZNF570 PIK3CA KBTBD2 CPAP AGGF1P2 ARHGEF6 RBBP4 CENPL STARD3NL CAB39 SESN1 UBXN7 FHL3 RP11-157G21.2 FBXO33
KANSL2 MYLIP B3GLCT CCNL2P1 IL12RB2 ZNF100 RAB39B HUS1B SLC39A10 G2E3 LDAH ZNF737 RFX3 ANKRD27 BUB3 BUB1B ZZZ3 PURG ZSCAN12 ZNF180 ZNF724 FBXO34 FBXO30 SPATA32 RPL35AP31
FANCM HNRNPK MIS18BP1 ZNF426 INPP5D AP3B1 DDX52 ACYP1 MCPH1 CEP128 LY9 DBF4 ZNF721 RPS3AP43 ANKRD34A RCSD1 IMPG2 CRLF3 CERKL PMAIP1 RFX7 AGTPBP1 CEP135 AGGF1P1 CNOT7
KCNQ5 IQCB1 IKZF1 RECQL NEDD1 ITPRIPL1 ST8SIA6 RSBN1 TNFAIP8 CCDC171 TRAF5 PPP2R3C MCTP2 PDCL TBC1D31 INPP4A CEP19 TOPORS TRAV13-2 RP11-38C17.1 ACAP2 PRMT9 ZFR KDM5A INTS2
SLF2 KLHL11 TAF1L RB1 ACTR3 SMC3 RPS3A RNF34 SMNDC1 CTC-432M15.3 KIF14 PDS5B CNOT8 VRK1 AQR ICE2 TOX NXT2 METTL9 UTP20 NPAT CUL2 PDCD4 CD6 STK17A
BRAP NSMAF KLHL28 KIF18A RAC2 ZNF738 TCF12 PTPN7 ZNF106 EFCAB7 ADCY7 ZNF93 UBE2D1 ARHGAP15 HAUS3 ZNF582 FANCD2 PHC1P1 HOXA2 GPR174 DNAJC18 FAR1 ZNF699 DOCK10 DDX5
HP1BP3 DR1 DOCK2 FBXO5 TSEN15P2 SPAST BNIP3P37 CYP27C1 ZNF285 CD244 CIB3 EXTL2 TRIM59 GPM6A EML1 BTF3P15 CNTRL CR2 TAS2R40 CBLB NECAP2 PTPN4 NOL8 MCM10 MTND2P6
POLR2M GTF3C3 SMC2 JHY VTI1A KLRC2 KIF15 RP11-613M10.8 ZNF43 RESF1 PTBP3 MCMBP RP11-1134I14.6 RP11-318A15.7 APOOL RP11-75L1.2 CEP97 POLR2B TRAV38-2DV8 ZNF45 RP11-170N16.2 PIK3CG XKR6 ZNF549 MTBP
PDE6G MSH2 RBM18 S100PBP RP11-345J4.1 PRKCQ NAA15 SHLD1 ASB10 GEMIN2 IGHEP2 RP11-705C15.2 TESPA1 THAP12 INTS9 ZNF143 ATG16L1 APC ANKRD13C FYTTD1 DTNBP1 MINAR1 ZNF551 CTD-2182N23.1 HNRNPCP6
QTRT2 TSSK4 DPP8 ALMS1 ZNF302 BORA STRBP MYBL1 RBL1 USP37 WDR17 TAX1BP1 MOB1A PRDM4 FASLG BCLAF1 CPSF2 PBRM1 RASA2 HAUS6 ZUP1 DDX20 FCRLB CEP85L ZNF800
RPS2P24 OTUD6B RP11-403I13.10 CCP110 BLOC1S5 TET2 PPP6C RP11-144G6.13 CENPC ATP7A UPRT NAA25 TBC1D10C ANKRD49 DDX18 ZNF48 PMS2 TAF5 CTD-3107M8.2 TMEM69 RP11-382A20.3 IQCF1 SENP5 PTPN22 PTGDR
